kinase binding
Macaca mulatta, Gene Ontology annotations

Binding to a kinase, any enzyme that catalyzes the transfer of a phosphate group.

Identifier: GO:0019900
Parent terms: is a enzyme binding
Child terms with annotated genes: protein kinase binding (543); phosphatidylinositol 3-kinase catalytic subunit binding (2)
Aspect: molecular function
Further genes annotated only to more specific terms: 524
Evidence codes: IBA biological aspect of ancestor; IEA electronic annotation

Genes annotated directly (3):
- PKM (pyruvate kinase M1/2): enables, IBA
- PARP8 (poly(ADP-ribose) polymerase family member 8): enables, IBA
- LRRC14 (leucine rich repeat containing 14): enables, IBA

Genes annotated directly: enables, IEA (67):
SNAI1, CHIA, LAPTM4B, CD160, CRY1, TRADD, UBQLN1, JAKMIP1, CRY2, PPP2R5A, EIF4ENIF1, JAKMIP2, AURKB, SGO1, DGKQ, RAD23A, RASGRP3, PER3, DLG1, BCAR3, TIAM1, PFKM, DGKA, PRKN, FCRL3,
TNFAIP3, ATF5, TTI1, GADD45A, DLG2, TAX1BP1, PINK1, EMP2, CRK, CEBPB, HTT, CAB39, TELO2, JAKMIP3, TNS2, EGFR, PTPN22, MYOM2, DAB2IP, STX1A, DLG4, PER1, TRIP6, MYCN, DLG3,
PDE8A, FLNA, PFKL, PIP5K1A, CDC37, RB1, STRADA, TOLLIP, SP100, PARK7, RPS3, AKT1, CTNNB1, AP2A2, DGKD, TTC28, HSP90AB1

Genes annotated directly: enables, IBA; IEA (7):
MYOM1 PARP16 SIT1 WDCP WWC1 WWC2 WWC3
